# SULT1A2

Organism: Homo sapiens
Source: Harmonizome dataset Pathway Commons Protein-Protein Interactions
Set type: interacting protein
Association: protein-protein associations from low-throughput or high-throughput protein-protein interaction data
Measurement: association by data aggregation

sulfotransferase family, cytosolic, 1A, phenol-preferring, member 2. Sulfotransferase enzymes catalyze the sulfate conjugation of many hormones, neurotransmitters, drugs, and xenobiotic compounds. These cytosolic enzymes are different in their tissue distributions and substrate specificities. The gene structure (number and length of exons) is similar among family members. This gene encodes one of two phenol sulfotransferases with thermostable enzyme activity. Two alternatively spliced variants that encode the same protein have been described. [provided by RefSeq, Jul 2008] (NCBI Entrez Gene Database, 6799)

Genes (38):
ACOT11 APOE BDH2 BOLA2 BTF3L4 CLU DIAPH1 DMAC2L EEF1B2 EIF4A3 EIF5B GADD45GIP1 GFER H1-0 HIKESHI KIFBP MDP1 MIEN1 MRPL22 MRPL23 MTIF3 MTRES1 MYO18A NDUFB4 NDUFB8
NRDC NT5C OXR1 PARP4 PAXX PRMT1 RABGGTB RPS15 SNCA SUGT1 TSLIG1 UBC UFM1

Link: http://www.ncbi.nlm.nih.gov/gene/6799
